microRNA set: GO0072075 metanephric mesenchyme development
Species: Homo sapiens
Database: miEAA, miRWalk GO mature

microRNAs (19):
hsa-miR-106b-5p, hsa-miR-124-3p, hsa-miR-130b-3p, hsa-miR-15a-5p, hsa-miR-16-5p, hsa-miR-17-5p, hsa-miR-185-5p, hsa-miR-192-5p, hsa-miR-193b-3p, hsa-miR-19b-3p, hsa-miR-21-5p, hsa-miR-212-3p, hsa-miR-215-5p, hsa-miR-26b-5p, hsa-miR-320a-3p, hsa-miR-324-3p, hsa-miR-423-5p, hsa-miR-877-3p, hsa-miR-93-5p
